# POU3F2 (POU class 3 homeobox 2)

Organism: Homo sapiens
Source: ChIP-Atlas target genes
Method: ChIP-seq peaks within 1 kb of the transcription start site, averaged over public experiments; at most 1,000 genes are listed

Genes ranked by mean peak score (685):
SCML1, ATXN2L, PPP1R15B, STAT3, BLCAP, ANKS1B, UBA1, CNOT12, CDK12, FAM222B, TRABD, HMGN1, PRDX1, SLC25A11, RNF167, POLR2J3, MAX, MTRNR2L9, PLTP, ZBTB4, POLR2A, PPP4R3B, MAPK14, PHF12, RPS11,
DENR, ASXL1, ERCC6L2, TIPIN, MED1, PRKRIP1, ARHGAP22, IREB2, MATR3, TTC23, STYXL1, LRRC28, FAM135A, TMEM209, SCAMP2, STXBP4, COX11, QRICH1, MAP2K2, PUF60, ERCC1, RPL23A, SMG5, ERGIC2, RPL12,
LRSAM1, ZMIZ2, PFKL, GMPPA, MMS22L, PSMD5, NAA38, HORMAD2, CYB5D1, NOP14, GRK4, CCDC77, DCTN2, RPS28, NDUFA7, UHRF2, TMEM18, MPC2, DCAF6, COPB2, RIPOR2, BCAS3, MARCHF7, LSMEM2, FSIP1,
PTPN4, SUPT5H, CCDC43, CDC20, ASH2L, WDR77, ATP5PB, NAA35, ZBTB2, UTP23, KIAA1191, H2AJ, DBR1, TAOK1, RPS2, GRWD1, ATF7-NPFF, ATF7, NFYC, TET2, IFRD1, WDR73, MAP3K7, POLN, HAUS3,
HSPA4, ZBED11, TRAPPC2, POP7, OFD1, CAND1, POLR2E, ANKFY1, SEC62, TUBGCP5, NFASC, LTV1, AHCTF1, STRIP1, FDPS, SEMA3D, APOBEC3D, SCAMP5, NSUN3, DHFR2, RPL17-C18orf32, RPL17, ZNF346, MEPCE, TAS1R1,
NOL9, EIF4A3, DARS1, ADAT1, APBA2, TTC14, RPS19, FUBP1, DNAJB4, NDUFS5, CUL3, ARF3, NOL11, SMNDC1, COX7B, APOBEC3G, ZNF414, NCAPG, THAP1, RFC5, MBTPS1, DRC4, FAM76A, ERLIN2, PHACTR1,
CEP350, MICOS10-NBL1, MICOS10, SLC1A5, UBE2D3, SPDL1, ZZZ3, PSMD2, ATF2, KBTBD6, CFAP70, CCT8, SRP19, PBLD, HNRNPH3, SMG7, COASY, TMEM248, BANP, EFHC1, SAXO1, RRAGA, POLDIP3, MAK16, ZWILCH,
RPL4, NPTN, CHAF1A, DNAJC27, XPC, NRBF2, LSM3, NPM1, USP54, CDC5L, BCLAF1, FNBP4, FASTKD2, MAPK12, SPAG16, RPS15, UBR3, EMD, ZCWPW1, KAZALD1, CSDE1, FOXO3B, COQ9, CIAPIN1, C6orf89,
TMCO1, ELL, TXNDC9, SMARCAL1, EIF5B, TARDBP, MTRNR2L8, LUC7L2, EHD1, TSPYL1, DSE, SUGP1, SF1, MAU2, IMP3, CLSTN3, SLC15A4, PMF1-BGLAP, PMF1, LAMP1, SEPTIN7, RPL7A, MED22, SKA3, RPL27A,
MRPL57, ZNF317, SLC39A7, RXRB, AKAP1, RPS6, BTBD10, BDNF, MAD1L1, SRSF10, HERC1, CCNC, GRIA2, ETFA, TAB3, NCOA4, GLCE, TROAP, NBPF11, SHPRH, ASPH, VMAC, NDUFA11, ETF1, NBPF12,
ATF4, KPNA2, NANP, SETDB2, RMI1, IKZF5, HNRNPK, CAB39L, ACADSB, ZNF136, KIN, ATP5F1C, SLC39A9, ERH, WDR27, KSR2, C6orf120, PRPF4, CDC26, DDHD2, HSBP1, HASPIN, RBM15, LGI2, RC3H2,
ANKRD13C, CCNT1, SMIM10L1, PRH1-TAS2R14, AURKAIP1, METTL16, FAM219A, ECHS1, DNAI1, RICTOR, WDR6, AKAP11, RPL26, H2AC19, H2AC18, PAXBP1, ABI1, VMP1, PTRH2, PCMTD1, LRRC4B, TTC32, MRPS14, ZNF286A, TMEM245,
AGA, YIPF3, SIPA1L1, POLR1C, CNTN1, CNPY2, VIPAS39, SLC25A4, RCC1, AHSA1, SMC4, IFT80, BZW1, HSPH1, DHX37, CYCS, ZYG11A, RBPJ, PPP1R2, SNX5, RPS15A, MGME1, CHUK, EIF5, LSM8,
NUCLEOLIN, LSM14A, GRB2, PXMP2, POLE, NUDT2, KIF24, CHURC1-FNTB, CHURC1, ERICH6, PURA, POLR2B, NOA1, DZIP3, CIP2A, ZW10, RPL10A, PHF5A, ADNP2, ACO2, PTPN1, GORASP2, ZFC3H1, THAP2, IFT74,
MTRNR2L2, CACYBP, ADNP, GID8, DIDO1, INO80, RAPGEF6, CNP, UPF3A, UBE2D2, TSPYL4, SRCAP, LOC730183, SMARCA5, RAB33B, NSRP1, SLC35B4, RABGAP1L, PIH1D1, JAG2, ZNF420, GPBP1, AGBL3, MRPS7, GGA3,
CD2AP, CREBZF, CCT5, ATPSCKMT, INTS13, FGFR1OP2, COPS3, SRRT, RUNX2, LIN7C, GADD45GIP1, NKRF, VDAC3, TMEM127, RPP38, CIAO1, PPM1G, YY1, UPF3B, RPGRIP1L, FTO, ZFP91, ZDHHC5, RNPC3, PPP1R12A,
LPXN, PHB1, YOD1, C5orf24, ZCCHC14, PPIL3, NIF3L1, INKA2, DDX20, SPRTN, EXOC8, MTRF1L, ICMT, WDR44, SNRPG, CLPB, TMEM183A, ZNG1E, WDR82, DFFA, TAF1D, BKGD, ATP5MC1, JOSD2, DMXL1,
GGH, HDAC6, GPR146, SNX16, H2BC18, SEC22C, RPS3A, NKTR, USP53, STK38L, SUGT1, RPL24, PIBF1, DIS3, NOP58, NMD3, IFT46, H2BC21, H2AC20, TEX9, TAB2, SMDT1, CHIC2, ADSS2, THADA,
C1orf74, BUB1B, SBNO1, MSL2, CYC1, CNN2, TIMM22, SNRPC, MRE11, INTS9, HMBOX1, EXOSC10, ANKRD49, WRAP53, TP53, MRPL12, USP47, ZNF219, ZNF566, RFC3, RBM4B, RALBP1, SPHK2, NSUN7, ADISSP,
SPATA33, MTHFD1, GGNBP2, FKBPL, SAR1A, RPS7, RACGAP1, CAMK2D, HNRNPD, FUS, CCDC146, TFRC, RAB5C, MAFF, SLU7, SHB, TGOLN2, PTGR2, PFKFB2, GPATCH3, CHST12, SLX4IP, SCNM1, LYSMD1, HSPA12A,
ENO4, ZZEF1, PTGES3, CYB5D2, CNTROB, MFSD8, CENPB, CDC25B, ABHD18, MOB1A, NPRL3, H2BC11, H2AC11, TMEM40, SEC63, RAMAC, NCR3LG1, SPC25, GGA1, MRPS18B, ULK4, ZNF512B, MYEF2, CTXN2, MTAP,
BDH1, TAF7, RPL23, RBM26, DNTTIP2, CEP128, ACCS, TMEM107, STOM, HBQ1, THOC6, HCFC1R1, CDC50A, THAP11, SUCLG1, TATDN3, NSL1, HSPA13, GCA, ARHGAP35, ANAPC4, TXNL1, THAP7, SNRNP70, SYT17,
SEC61A1, PPP1R42, FADD, ASNSD1, ASDURF, ANK2, AGL, SMC1A, RIBC1, PPP1R15A, DRG1, NMT1, MICU2, MAP2K7, DCAKD, ZNF76, RBBP5, CLPTM1, RELCH, PIGN, PEBP1, HMGCS1, FAM227B, DTWD1, RBM8A,
MYSM1, MAGOHB, GDI2, EIF4A2, ACTN4, HSDL2, FBXW7, SFRP2, GSTO2, HELLS, CUL5, ABCC10, TBC1D17, SNAPC3, MRTFB, AKT1S1, ZRANB3, WASHC4, RAE1, R3HDM1, AKAP6, MBD4, IFT122, TSPAN11, NFKB1,
SUV39H1, NPAT, ECSIT, ATM, QTRT2, DNAJC1, CCDC191, WDR59, VPS26C, NOP16, HIGD2A, EEF1G, PIK3R2, PDS5A, HMGB3, ADI1, NUDT5, KDM3A, CDC123, TUBD1, RPS6KB1, ZNF850, C10orf143, SSR4, SMIM10L2A,
NFX1, IDH3G, SCAF11, TRMT61B, VCPIP1, C8orf44-SGK3, SLC1A3, CCDC59, OSBPL11, LIN37, ETFDH, C4orf46, TRIM37, RAB14, GSN, SRSF5, SELENOI, CIPC, ADGRF3, GSK3A, ZNF497, SMARCC1, PNN, PCNX4, SDCCAG8,
CEP170, SLC60A2, VTA1, POT1, OPA3, NMBR, EIF2S1, DNAJA3, ATP6V1D, SEC61A2, SCOC, APC, ERCC2, PELI1, RNF139, PARP2, EIF3D, PPP2R3B, ENTPD1, ARF4, UBN2, NCALD, TMSB10, COX18, CLASP2,
MCOLN1, UQCC4, SWSAP1, SNX17, EIF2B4, CTDP1, DENND4A, MITF, NFIB, NES
